Organism: Mus musculus
Source: Gene Ontology annotations
Aspect: biological process
Evidence codes: IEA electronic annotation

Genes annotated directly (2):
- Nr1h3 (nuclear receptor subfamily 1, group H, member 3): involved in, IEA
- Nr1h2 (nuclear receptor subfamily 1, group H, member 2): involved in, IEA

Further genes annotated to more specific terms (6):
- Sct (secretin)
- Wnk3 (WNK lysine deficient protein kinase 3)
- Wnk1 (WNK lysine deficient protein kinase 1)
- Npr3 (natriuretic peptide receptor 3)
- Wnk4 (WNK lysine deficient protein kinase 4)
- Stk39 (serine/threonine kinase 39)

GO term: regulation of pancreatic juice secretion
Any process that modulates the rate, frequency or extent of pancreatic juice secretion, the regulated release of pancreatic juice by the exocrine pancreas into the upper part of the intestine.
Identifier: GO:0090186
Parent terms: is a regulation of digestive system process; is a regulation of body fluid levels; is a regulation of secretion
Regulates: regulates pancreatic juice secretion
Child terms with annotated genes: positive regulation of pancreatic juice secretion (3); negative regulation of pancreatic juice secretion (5)
